Organism: Homo sapiens
Source: Harmonizome dataset MotifMap Predicted Transcription Factor Targets
Set type: transcription factor
Association: target gene-transcription factor associations predicted using known transcription factor binding site motifs
Measurement: association by computational motif search

Genes (2):
CREBRF FANCG

Gene list: DEC
phosphatase and tensin homolog. This gene was identified as a tumor suppressor that is mutated in a large number of cancers at high frequency. The protein encoded by this gene is a phosphatidylinositol-3,4,5-trisphosphate 3-phosphatase. It contains a tensin like domain as well as a catalytic domain similar to that of the dual specificity protein tyrosine phosphatases. Unlike most of the protein tyrosine phosphatases, this protein preferentially dephosphorylates phosphoinositide substrates. It negatively regulates intracellular levels of phosphatidylinositol-3,4,5-trisphosphate in cells and functions as a tumor suppressor by negatively regulating AKT/PKB signaling pathway. The use of a non-canonical (CUG) upstream initiation site produces a longer isoform that initiates translation with a leucine, and is thought to be preferentially associated with the mitochondrial inner membrane. This longer isoform may help regulate energy metabolism in the mitochondria. A pseudogene of this gene is found on chromosome 9. Alternative splicing and the use of multiple translation start codons results in multiple transcript variants encoding different isoforms. [provided by RefSeq, Feb 2015] (NCBI Entrez Gene Database, 5728)
